Organism: Homo sapiens
Source: Harmonizome dataset COMPARTMENTS Curated Protein Localization Evidence Scores
Set type: cellular component
Association: protein-cellular component associations by integrating evidence from manual literature curation
Measurement: association by literature curation

Genes (114):
ECT2, PATJ, NHERF4, PLXDC1, RAB13, CRB3, POPDC1, CDH1, CLDN9, TJP1, TJP3, TJP2, STRN, MPP7, PALS1, CAMSAP3, PARD6B, PARD6A, PKN2, TGFBR1, CLDN1, CLDN4, CLDN5, OCLN, UBN1,
CLDN12, CLDN11, CLDN16, CLDN17, CLDN14, CLDN15, MAGI2, AMOT, MPDZ, CLDN7, CLDN8, NPHP1, NPHP4, CLDN19, PLEKHA7, CLDN20, ARHGAP17, CLDN18, RHOA, CXADR, JAML, PARD3, EPCAM, CLMP, AMOTL1,
ARHGEF2, RPGRIP1L, APC, KIFC3, CGN, NHS, FRMPD2, RIGI, SYMPK, PARD3B, CLDN10, CLDN22, CLDN2, DLG1, WNK4, MARVELD2, MARVELD3, ASH1L, MTDH, TBCD, SHROOM3, SHROOM2, CCDC85C, MICALL2, CLDN6,
SORBS1, LIN7B, SYNPO, CGNL1, CLDN24, LIN7C, LIN7A, IGSF5, F11R, MAGI1, MAGI3, VASP, TRAF4, CTNNB1, JUP, NECTIN2, TJAP1, JAM2, YBX3, ESAM, CLDN3, POF1B, CLDN25, WNK3, PARD6G,
NECTIN3, CYTH1, PRKCZ, CCND1, CTNND1, DLG3, FRMD6, FZD5, CTNNA1, AMOTL2, CDK4, CDH5, FRMD4A, JAM3

Set: apical junction complex
A functional unit located near the cell apex at the points of contact between epithelial cells, which in vertebrates is composed of the tight junction, the zonula adherens, and desmosomes and in some invertebrates, such as Drosophila, is composed of the subapical complex (SAC), the zonula adherens and the septate junction. Functions in the regulation of cell polarity, tissue integrity and intercellular adhesion and permeability. (Gene Ontology, GO_0043296)
